Disease: mitochondrial DNA depletion syndrome 16
Species: Rattus norvegicus
Database: Alliance of Genome Resources disease annotations
Description: A mitochondrial DNA depletion syndrome characterized by infantile onset of fulminant hepatic liver failure that has material basis in homozygous mutation in the POLG2 gene on chromosome 17q23.3.
Identifier: DOID:0070446
Synonyms: mitochondrial DNA depletion syndrome 16 (hepatic type); MTDPS16
Parent terms: is a autosomal recessive disease; is a mitochondrial DNA depletion syndrome
Evidence codes: IEA electronic annotation

Associated genes (1):
- Polg2 (DNA polymerase gamma 2, accessory subunit): implicated via orthology, IEA based on POLG2 (Hsa)
